# GOBP_OSTEOBLAST_PROLIFERATION

Organism: Homo sapiens
Source: MSigDB 2026.2.Hs, GO biological process

osteoblast proliferation

Members (27):
CCN1 RHOA ATRAID GREM1 HPSE NPR3 FBLN5 NELL1 FIGNL1 ITGAV OSR2 MIR138-1 SOX8 EIF2AK2 ITGB3 FGFR2 BMP2 TMEM119 MUS81 PLXNB1 MIR9-1 GDPD2 MN1 MIR675 SMAD3
SFRP1 LTF

Exact source: GO:0033687
